hypoparathyroidism
Homo sapiens, Alliance of Genome Resources disease annotations

A parathyroid gland disease characterized by decreased function of parathyroid glands with underproduction of parathyroid hormone (PTH), leading to abnormally low ionized calcium levels in the blood.

Identifier: DOID:11199
Synonyms: idiopathic hypoparathyroidism
Parent terms: is a parathyroid gland disease
Child terms with annotated genes: hypoparathyroidism-retardation-dysmorphism syndrome (2); hypoparathyroidism-deafness-renal disease syndrome (1); autosomal dominant hypocalcemia 1 (1); familial isolated hypoparathyroidism (2); 22q11 Deletion Syndrome (39)
Evidence codes: IAGP association of genotype and phenotype; IEA electronic annotation

Associated genes (4):
- GATA3 (GATA binding protein 3): implicated, IAGP PMID:10935639
- GCM2 (GCM transcription factor 2): implicated via orthology, IEA based on Gcm2 (Mmu), gcm (Dme)
- TBCE (tubulin folding cofactor E): implicated, IAGP PMID:12389028
- TBX1 (T-box transcription factor 1): implicated, IAGP PMID:32110744

Further genes annotated to more specific terms (40):
MRPL40, CRKL, KAT6A, PRICKLE1, FOXN1, UFD1, DVL1P1, ALDH1A2, PTH, DICER1, ARVCF, DOCK1, FGF8, CASR, HOXA3, MRPL15, SLC25A1, ZNF366, CDC45, SNAP29, HIRA, EDNRA, TRMT2A, ESS2, PI4KAP2,
DGCR8, MED15, TRAPPC10, TXNRD2, NDST1, CHRD, MAPK1, PRODH, TANGO2, PLXND1, TGFBR2, VEGFA, DVL1, PI4KA, TRMT2B
